# Positive Regulation of Mitochondrial Membrane Permeability (GO:0035794)

Organism: Homo sapiens
Source: Enrichr library GO Biological Process 2026
Set type: genes annotated to a Gene Ontology biological process
Resource: http://www.geneontology.org/

Genes (10):
BAK1 BOK GSK3A GSK3B HIP1R LRRK2 PPIF SIVA1 SPG7 ZNF205
